Structure: oocyte
Species: Caenorhabditis elegans
Database: Alliance of Genome Resources curated wild-type expression
Description: a female haploid germ cell.
Identifier: WBbt:0006797
Parent terms: is a hermaphrodite-specific anatomical entity; is a germ cell

Genes expressed here (175):
- dpl-1: (Nematoda Life Stage, immunohistochemistry) PMID:11463372
- sqv-5: (Nematoda Life Stage, immunohistochemistry) PMID:12761549
- mei-2: (Nematoda Life Stage, in situ reporter) PMID:38329452
- sydn-1: (Nematoda Life Stage, immunohistochemistry) PMID:28087624
- msp-29: (Nematoda Life Stage, immunohistochemistry) PMID:15975936
- msp-64: (Nematoda Life Stage, immunohistochemistry) PMID:15975936
- ife-3: (Nematoda Life Stage, expression assay) PMID:32079657
- rnp-8: (Nematoda Life Stage, immunohistochemistry) PMID:20855596
- lst-1: (newly molted young adult hermaphrodite Ce, expression assay) PMID:29232700; (Nematoda Life Stage, RNA in situ) PMID:24567412
- lsy-27: (adult Ce, in situ reporter) PMID:22901814
- nkcc-1: (Nematoda Life Stage, in situ reporter) PMID:25644702
- unc-84: (Nematoda Life Stage, immunohistochemistry) PMID:11907270
- nfyb-1: (Nematoda Life Stage, RNA in situ) PMID:15704008
- par-1: (Nematoda Life Stage, immunohistochemistry) PMID:7758115
- rme-6: (Nematoda Life Stage, in situ reporter) PMID:15895077
- msp-33: (Nematoda Life Stage, immunohistochemistry) PMID:15975936
- mau-2: (Nematoda Life Stage, northern) PMID:15539489
- msp-45: (Nematoda Life Stage, immunohistochemistry) PMID:15975936
- msp-76 (Major sperm protein 10/36/56/76): (Nematoda Life Stage, immunohistochemistry) PMID:15975936
- wago-4: (Nematoda Life Stage, in situ reporter) PMID:29791857
- egg-4: (Nematoda Life Stage, immunohistochemistry) PMID:19879842
- mapk-15: (Nematoda Life Stage, in situ reporter) PMID:28842414
- T01C3.3: (Nematoda Life Stage, in situ reporter) PMID:21968099
- sdc-3 (Zinc finger protein sdc-3): (Nematoda Life Stage, immunohistochemistry) PMID:9056777
- hrpk-1: (Nematoda Life Stage, expression assay) PMID:31584932
- msp-65: (Nematoda Life Stage, immunohistochemistry) PMID:15975936
- rha-1: (Nematoda Life Stage, RNA in situ) PMID:15817227
- gck-3: (Nematoda Life Stage, RT-PCR) PMID:15684092
- msp-78: (Nematoda Life Stage, immunohistochemistry) PMID:15975936
- msp-32: (Nematoda Life Stage, immunohistochemistry) PMID:15975936
- ubc-16 (Ubiquitin-conjugating enzyme E2 W): (Nematoda Life Stage, in situ reporter) PMID:21968099
- cyp-31A3 (CYtochrome P450 family): (Nematoda Life Stage, in situ reporter) PMID:19368796
- kin-3: (Nematoda Life Stage, immunohistochemistry) PMID:35685274
- msp-53 (Major sperm protein 19/31/40/45/50/51/53/59/61/65/81/113/142): (Nematoda Life Stage, immunohistochemistry) PMID:15975936
- plp-1: (Nematoda Life Stage, in situ reporter) PMID:16267406
- mpk-1: (Nematoda Life Stage, immunohistochemistry) PMID:11251118
- unc-85 (putative histone chaperone asf-1): (Nematoda Life Stage, expression assay) PMID:38608859
- mbk-2 (Dual specificity tyrosine-phosphorylation-regulated kinase mbk-2): (Nematoda Life Stage, in situ reporter) PMID:17042944
- mex-3: (Nematoda Life Stage, immunohistochemistry) PMID:8861905; (Nematoda Life Stage, in situ reporter) PMID:27294288; 1 more
- catp-6: (Nematoda Life Stage, in situ reporter) PMID:29547664
- deps-1: (Nematoda Life Stage, immunohistochemistry) PMID:18234720
- mig-22: (Nematoda Life Stage, immunohistochemistry) PMID:16982046
- gld-1 (Female germline-specific tumor suppressor gld-1): (Nematoda Life Stage, RNA in situ) PMID:8948583; (Nematoda Life Stage, immunohistochemistry) PMID:8948583
- plk-1: (Nematoda Life Stage, expression assay) PMID:29065307; (Nematoda Life Stage, immunohistochemistry) PMID:29065307; 1 more
- sygl-1: (Nematoda Life Stage, RNA in situ) PMID:24567412; (newly molted young adult hermaphrodite Ce, expression assay) PMID:29232700
- egg-5: (Nematoda Life Stage, immunohistochemistry) PMID:19879842
- nfyc-1: (Nematoda Life Stage, RNA in situ) PMID:15704008
- msp-42 (pseudo): (Nematoda Life Stage, immunohistochemistry) PMID:15975936
- csb-1: (Nematoda Life Stage, RNA in situ) PMID:12095617
- meg-1: (Nematoda Life Stage, expression assay) PMID:28576864
- daf-18: (Nematoda Life Stage, immunohistochemistry) PMID:19853560
- cec-1: (embryo Ce, immunohistochemistry) PMID:30185429; (adult Ce, immunohistochemistry) PMID:30185429; 1 more
- rme-8: (Nematoda Life Stage, immunohistochemistry) PMID:11451999
- ubc-6: (Nematoda Life Stage, in situ reporter) PMID:21968099
- vbh-1: (Nematoda Life Stage, in situ reporter) PMID:17868112; (Nematoda Life Stage, immunohistochemistry) PMID:17868112
- allo-1: (Nematoda Life Stage, in situ reporter) PMID:29255173
- msp-71: (Nematoda Life Stage, immunohistochemistry) PMID:15975936
- msp-63: (Nematoda Life Stage, immunohistochemistry) PMID:15975936
- famk-1: (Nematoda Life Stage, in situ reporter) PMID:31541016
- mrg-1: (Nematoda Life Stage, northern) PMID:12175490
- gld-2: (Nematoda Life Stage, immunohistochemistry) PMID:12239571
- lin-14: (Nematoda Life Stage, immunohistochemistry) PMID:1916265; (Nematoda Life Stage, immunohistochemistry) PMID:2922060
- rcq-5: (Nematoda Life Stage, immunohistochemistry) PMID:14642561
- spn-4: (Nematoda Life Stage, expression assay) PMID:28576864; (Nematoda Life Stage, in situ reporter) PMID:21968099; 1 more
- mex-1: (Nematoda Life Stage, in situ reporter) PMID:21968099; (Nematoda Life Stage, immunohistochemistry) PMID:9043088; 1 more
- msp-31: (Nematoda Life Stage, immunohistochemistry) PMID:15975936
- vab-1: (Nematoda Life Stage, immunohistochemistry) PMID:19853560; (Nematoda Life Stage, in situ reporter) PMID:12533508; 1 more
- vit-2: (Nematoda Life Stage, in situ reporter) PMID:10588660; (adult Ce, in situ reporter) PMID:26671266
- kca-1 (Kinesin Cargo Adaptor): (Nematoda Life Stage, in situ reporter) PMID:21968099
- aph-2: (Nematoda Life Stage, immunohistochemistry) PMID:10804188
- msp-46: (Nematoda Life Stage, immunohistochemistry) PMID:15975936
- csc-1: (Nematoda Life Stage, immunohistochemistry) PMID:12707312
- msp-50: (Nematoda Life Stage, immunohistochemistry) PMID:15975936
- dab-1: (Nematoda Life Stage, immunohistochemistry) PMID:16824915; (Nematoda Life Stage, immunohistochemistry) PMID:17636000
- unc-60: (Nematoda Life Stage, immunohistochemistry) PMID:12679387
- sqv-4: (Nematoda Life Stage, immunohistochemistry) PMID:12391315
- rpom-1: (Nematoda Life Stage, in situ reporter) PMID:31217501
- pfd-3: (Nematoda Life Stage, RNA in situ) PMID:12579260
- lin-15B: (L4 larva Ce, immunohistochemistry) PMID:29111977
- msp-81: (Nematoda Life Stage, immunohistochemistry) PMID:15975936
- pop-1: (Nematoda Life Stage, immunohistochemistry) PMID:7585963
- meg-3: (Nematoda Life Stage, immunohistochemistry) PMID:25535836
- pie-1: (Nematoda Life Stage, immunohistochemistry) PMID:9705228
- cyb-1: (Nematoda Life Stage, in situ reporter) PMID:15215209; (Nematoda Life Stage, in situ reporter) PMID:23578927
- unc-43: (Nematoda Life Stage, immunohistochemistry) PMID:16267094
- pal-1: (Nematoda Life Stage, in situ reporter) PMID:21968099
- msp-142: (Nematoda Life Stage, immunohistochemistry) PMID:15975936
- msp-59: (Nematoda Life Stage, immunohistochemistry) PMID:15975936
- msp-72: (Nematoda Life Stage, immunohistochemistry) PMID:15975936
- par-5: (Nematoda Life Stage, RNA in situ) PMID:9171285
- rab-35: (Nematoda Life Stage, in situ reporter) PMID:18354496
- ccm-3: (Nematoda Life Stage, in situ reporter) PMID:25743393
- C06A5.8 (RING-type domain-containing protein): (Nematoda Life Stage, in situ reporter) PMID:21968099
- atg-4.2: (Nematoda Life Stage, in situ reporter) PMID:27294288
- dna-2 (DNA replication ATP-dependent helicase/nuclease DNA2): (Nematoda Life Stage, immunohistochemistry) PMID:12661765
- msp-77: (Nematoda Life Stage, immunohistochemistry) PMID:15975936
- rbx-1: (Nematoda Life Stage, RNA in situ) PMID:14622138
- zyg-12: (Nematoda Life Stage, in situ reporter) PMID:14697201
- msp-19: (Nematoda Life Stage, immunohistochemistry) PMID:15975936
- cpg-1: (Nematoda Life Stage, expression assay) PMID:28576864
- cbd-1: (Nematoda Life Stage, in situ reporter) PMID:20971008
- aipr-1: (Nematoda Life Stage, in situ reporter) PMID:21968099
- tth-1: (Nematoda Life Stage, immunohistochemistry) PMID:15269284
- msp-74: (Nematoda Life Stage, immunohistochemistry) PMID:15975936
- gsp-1: (Nematoda Life Stage, in situ reporter) PMID:33883277
- sqv-7: (Nematoda Life Stage, immunohistochemistry) PMID:12391314
- msp-37: (Nematoda Life Stage, immunohistochemistry) PMID:15975936
- nlp-3: (Nematoda Life Stage, in situ reporter) PMID:11717458
- ret-1: (Nematoda Life Stage, RNA in situ) PMID:12054525
- msp-58: (Nematoda Life Stage, immunohistochemistry) PMID:15975936
- sqv-1: (Nematoda Life Stage, immunohistochemistry) PMID:12391314; (Nematoda Life Stage, immunohistochemistry) PMID:12761549
- mina-1: (Nematoda Life Stage, in situ reporter) PMID:30728462
- mes-6: (Nematoda Life Stage, immunohistochemistry) PMID:9609830
- nmr-1: (Nematoda Life Stage, in situ reporter) PMID:16267094
- msp-113: (Nematoda Life Stage, immunohistochemistry) PMID:15975936
- msp-57: (Nematoda Life Stage, immunohistochemistry) PMID:15975936
- sex-1: (Nematoda Life Stage, immunohistochemistry) PMID:9823896
- lin-41: (adult Ce, immunohistochemistry) PMID:25261698
- tbb-2 (Tubulin beta-2 chain): (Nematoda Life Stage, immunohistochemistry) PMID:14565976
- rfp-1: (Nematoda Life Stage, immunohistochemistry) PMID:14732404
- pha-4: (Nematoda Life Stage, northern) PMID:8812130
- msp-47: (Nematoda Life Stage, immunohistochemistry) PMID:15975936
- ikke-1: (Nematoda Life Stage, in situ reporter) PMID:29255173
- oef-1: (Nematoda Life Stage, RNA in situ) PMID:29167199
- dlc-1: (Nematoda Life Stage, in situ reporter) PMID:24030151
- msp-40: (Nematoda Life Stage, immunohistochemistry) PMID:15975936
- pos-1 (RNA-binding protein pos-1): (Nematoda Life Stage, in situ reporter) PMID:21968099
- msp-79: (Nematoda Life Stage, immunohistochemistry) PMID:15975936
- vha-7: (Nematoda Life Stage, RNA in situ) PMID:11110798
- gsp-2 (Serine/threonine-protein phosphatase PP1-beta): (Nematoda Life Stage, in situ reporter) PMID:33883277
- zfp-1: (Nematoda Life Stage, immunohistochemistry) PMID:23263989
- cdc-25.2: (Nematoda Life Stage, RT-PCR) PMID:20200231
- lin-8: (Nematoda Life Stage, immunohistochemistry) PMID:16020796
- cdc-25.1: (Nematoda Life Stage, immunohistochemistry) PMID:9918692; (Nematoda Life Stage, immunohistochemistry) PMID:11847114
- par-2: (Nematoda Life Stage, immunohistochemistry) PMID:8898221
- cul-4: (Nematoda Life Stage, in situ reporter) PMID:27294288
- oma-1: (Nematoda Life Stage, immunohistochemistry) PMID:12781695; (Nematoda Life Stage, immunohistochemistry) PMID:11702779; 2 more
- msp-56: (Nematoda Life Stage, immunohistochemistry) PMID:15975936
- gid-1: (Nematoda Life Stage, in situ reporter) PMID:21968099
- die-1: (embryo Ce, in situ reporter) PMID:22901814
- gnrr-1: (Nematoda Life Stage, immunohistochemistry) PMID:17134503
- msp-49 (Major sperm protein 49): (Nematoda Life Stage, immunohistochemistry) PMID:15975936
- mep-1: (Nematoda Life Stage, immunohistochemistry) PMID:12088146
- msp-54: (Nematoda Life Stage, immunohistochemistry) PMID:15975936
- msp-38: (Nematoda Life Stage, immunohistochemistry) PMID:15975936
- nfya-2: (Nematoda Life Stage, RNA in situ) PMID:15704008
- puf-5: (Nematoda Life Stage, expression assay) PMID:28576864; (Nematoda Life Stage, in situ reporter) PMID:21968099
- msp-60: (Nematoda Life Stage, immunohistochemistry) PMID:15975936
- msp-152: (Nematoda Life Stage, immunohistochemistry) PMID:15975936
- nhr-23: (Nematoda Life Stage, RNA in situ) PMID:9521900
- hmg-5: (Nematoda Life Stage, immunohistochemistry) PMID:14623111
- perm-4: (Nematoda Life Stage, in situ reporter) PMID:30120927
- daf-16: (2-fold embryo Ce, expression assay) PMID:36284093; (bean embryo Ce, expression assay) PMID:36284093; 6 more
- nfya-1: (Nematoda Life Stage, RNA in situ) PMID:15704008
- daf-2: (Nematoda Life Stage, expression assay) PMID:36284093
- ife-1: (Nematoda Life Stage, expression assay) PMID:32079657
- top-1: (Nematoda Life Stage, immunohistochemistry) PMID:11318873; (Nematoda Life Stage, in situ reporter) PMID:22452997
- msp-51: (Nematoda Life Stage, immunohistochemistry) PMID:15975936
- him-3: (Nematoda Life Stage, immunohistochemistry) PMID:10485848
- oma-2: (Nematoda Life Stage, immunohistochemistry) PMID:16611242; (Nematoda Life Stage, immunohistochemistry) PMID:11702779; 2 more
- msp-41: (Nematoda Life Stage, immunohistochemistry) PMID:15975936
- msp-52 (pseudo): (Nematoda Life Stage, immunohistochemistry) PMID:15975936
- rab-7: (Nematoda Life Stage, immunohistochemistry) PMID:17203072
- air-2: (Nematoda Life Stage, immunohistochemistry) PMID:9852156
- perm-2: (Nematoda Life Stage, in situ reporter) PMID:30120927
- mog-7: (Nematoda Life Stage, expression assay) PMID:34663906
- rme-2: (Nematoda Life Stage, immunohistochemistry) PMID:15456850; (Nematoda Life Stage, immunohistochemistry) PMID:11457923; 1 more
- kin-10: (Nematoda Life Stage, immunohistochemistry) PMID:35685274
- ced-3: (Nematoda Life Stage, in situ reporter) PMID:27798844
- gras-1: (Nematoda Life Stage, in situ reporter) PMID:21968099
- wee-1.3: (adult Ce, in situ reporter) PMID:25298536; (Nematoda Life Stage, immunohistochemistry) PMID:25298536; 1 more
- msp-55: (Nematoda Life Stage, immunohistochemistry) PMID:15975936
- msp-36: (Nematoda Life Stage, immunohistochemistry) PMID:15975936
- msp-3: (Nematoda Life Stage, immunohistochemistry) PMID:15975936
- msp-10: (Nematoda Life Stage, immunohistochemistry) PMID:15975936
